Organism: Homo sapiens
Source: Gene Ontology annotations
Aspect: biological process
Evidence codes: IEA electronic annotation; ISS sequence or structural similarity

Genes annotated directly (1):
- SOX17 (SRY-box transcription factor 17): involved in, ISS (part of heart development); IEA

GO term: regulation of cardiac cell fate specification
Any process that modulates the frequency, rate or extent of cardiac cell fate specification.
Identifier: GO:2000043
Parent terms: is a regulation of cell fate specification; is a regulation of cardiocyte differentiation
Regulates: regulates cardiac cell fate specification
